Organism: Escherichia coli K-12 MG1655
Source: iModulonDB, dataset precise815
Method: independent component analysis of an RNA expression compendium
Expression variance explained: 0.37%

Member genes:
- fimA (b4314): type 1 fimbriae major subunit [Cell motility]
- fimI (b4315): putative fimbrial protein FimI [Cell motility]
- fimC (b4316): type 1 fimbriae periplasmic chaperone [Cell motility]
- fimD (b4317): type I fimbriae usher protein [Cell motility]
- fimF (b4318): type 1 fimbriae minor subunit FimF [Cell motility]
- fimG (b4319): type 1 fimbriae minor subunit FimG [Cell motility]
- fimH (b4320): type 1 fimbriae D-mannose specific adhesin [Cell motility]

iModulon: Fimbriae iModulon
Regulator: Lrp and H-NS
Category: Extracellular Structures
Overlap with the known regulon: precision 100%, recall 58%
